# protein carrier activity

Organism: Xenopus tropicalis
Source: Gene Ontology annotations
Aspect: molecular function
Evidence codes: IBA biological aspect of ancestor

Directly binding to a protein and delivering it either to an acceptor molecule or to a specific location.

Genes annotated directly (2):
- get4 (golgi to ER traffic protein 4): enables, IBA
- ankrd13c (ankyrin repeat domain 13C): enables, IBA

Further genes annotated to more specific terms (18):
- atad1 (ATPase family, AAA domain containing 1)
- atp13a1 (ATPase type 13A1)
- cox18 (cytochrome c oxidase assembly factor COX18)
- emc10 (ER membrane protein complex subunit 10)
- emc2 (ER membrane protein complex subunit 2)
- emc3 (ER membrane protein complex subunit 3)
- emc4 (ER membrane protein complex subunit 4)
- emc6 (ER membrane protein complex subunit 6)
- emc7 (ER membrane protein complex subunit 7)
- emc8 (ER membrane protein complex subunit 8)
- emc9 (ER membrane protein complex subunit 9)
- mmgt1 (membrane magnesium transporter 1)
- nap1l1 (nucleosome assembly protein 1 like 1)
- oxa1l (oxidase (cytochrome c) assembly 1-like)
- prdm12 (PR domain containing 12)
- spty2d1 (SPT2 chromatin protein domain containing 1)
- tmem111 (transmembrane protein 111)
- tmod4 (tropomodulin 4)

Identifier: GO:0140597
Synonyms: protein carrier chaperone
Parent terms: is a molecular carrier activity
Child terms with annotated genes: membrane insertase activity (12); membrane protein dislocase activity (2); histone chaperone activity (4)
